Gene set: Mitochondrial Translation (GO:0032543)
Species: Homo sapiens
Database: Enrichr library GO Biological Process 2026
Set type: genes annotated to a Gene Ontology biological process
Resource: http://www.geneontology.org/

Genes (101):
- AURKAIP1 (aurora kinase A interacting protein 1)
- CHCHD1 (coiled-coil-helix-coiled-coil-helix domain containing 1)
- DAP3 (death associated protein 3)
- EARS2 (glutamyl-tRNA synthetase 2, mitochondrial)
- FASTKD2 (FASTK mitochondrial RNA regulator 2)
- GADD45GIP1 (GADD45G interacting protein 1)
- GATB (glutamyl-tRNA amidotransferase subunit B)
- GATC (glutamyl-tRNA amidotransferase subunit C)
- GFM1 (G elongation factor mitochondrial 1)
- GFM2 (GTP dependent ribosome recycling factor mitochondrial GFM2)
- HARS2 (histidyl-tRNA synthetase 2, mitochondrial)
- IARS2 (isoleucyl-tRNA synthetase 2, mitochondrial)
- LARS2 (leucyl-tRNA synthetase 2, mitochondrial)
- MRPL1 (mitochondrial ribosomal protein L1)
- MRPL10 (mitochondrial ribosomal protein L10)
- MRPL11 (mitochondrial ribosomal protein L11)
- MRPL12 (mitochondrial ribosomal protein L12)
- MRPL13 (mitochondrial ribosomal protein L13)
- MRPL14 (mitochondrial ribosomal protein L14)
- MRPL15 (mitochondrial ribosomal protein L15)
- MRPL16 (mitochondrial ribosomal protein L16)
- MRPL17 (mitochondrial ribosomal protein L17)
- MRPL18 (mitochondrial ribosomal protein L18)
- MRPL19 (mitochondrial ribosomal protein L19)
- MRPL2 (mitochondrial ribosomal protein L2)
- MRPL20 (mitochondrial ribosomal protein L20)
- MRPL21 (mitochondrial ribosomal protein L21)
- MRPL22 (mitochondrial ribosomal protein L22)
- MRPL23 (mitochondrial ribosomal protein L23)
- MRPL24 (mitochondrial ribosomal protein L24)
- MRPL27 (mitochondrial ribosomal protein L27)
- MRPL28 (mitochondrial ribosomal protein L28)
- MRPL3 (mitochondrial ribosomal protein L3)
- MRPL30 (mitochondrial ribosomal protein L30)
- MRPL32 (mitochondrial ribosomal protein L32)
- MRPL33 (mitochondrial ribosomal protein L33)
- MRPL34 (mitochondrial ribosomal protein L34)
- MRPL35 (mitochondrial ribosomal protein L35)
- MRPL36 (mitochondrial ribosomal protein L36)
- MRPL37 (mitochondrial ribosomal protein L37)
- MRPL38 (mitochondrial ribosomal protein L38)
- MRPL39 (mitochondrial ribosomal protein L39)
- MRPL4 (mitochondrial ribosomal protein L4)
- MRPL40 (mitochondrial ribosomal protein L40)
- MRPL41 (mitochondrial ribosomal protein L41)
- MRPL42 (mitochondrial ribosomal protein L42)
- MRPL43 (mitochondrial ribosomal protein L43)
- MRPL44 (mitochondrial ribosomal protein L44)
- MRPL45 (mitochondrial ribosomal protein L45)
- MRPL46 (mitochondrial ribosomal protein L46)
- MRPL47 (mitochondrial ribosomal protein L47)
- MRPL48 (mitochondrial ribosomal protein L48)
- MRPL49 (mitochondrial ribosomal protein L49)
- MRPL50 (mitochondrial ribosomal protein L50)
- MRPL51 (mitochondrial ribosomal protein L51)
- MRPL52 (mitochondrial ribosomal protein L52)
- MRPL53 (mitochondrial ribosomal protein L53)
- MRPL54 (mitochondrial ribosomal protein L54)
- MRPL55 (mitochondrial ribosomal protein L55)
- MRPL57 (mitochondrial ribosomal protein L57)
- MRPL58 (mitochondrial ribosomal protein L58)
- MRPL9 (mitochondrial ribosomal protein L9)
- MRPS10 (mitochondrial ribosomal protein S10)
- MRPS11 (mitochondrial ribosomal protein S11)
- MRPS12 (mitochondrial ribosomal protein S12)
- MRPS14 (mitochondrial ribosomal protein S14)
- MRPS15 (mitochondrial ribosomal protein S15)
- MRPS16 (mitochondrial ribosomal protein S16)
- MRPS17 (mitochondrial ribosomal protein S17)
- MRPS18A (mitochondrial ribosomal protein S18A)
- MRPS18B (mitochondrial ribosomal protein S18B)
- MRPS18C (mitochondrial ribosomal protein S18C)
- MRPS2 (mitochondrial ribosomal protein S2)
- MRPS21 (mitochondrial ribosomal protein S21)
- MRPS22 (mitochondrial ribosomal protein S22)
- MRPS23 (mitochondrial ribosomal protein S23)
- MRPS24 (mitochondrial ribosomal protein S24)
- MRPS25 (mitochondrial ribosomal protein S25)
- MRPS26 (mitochondrial ribosomal protein S26)
- MRPS27 (mitochondrial ribosomal protein S27)
- MRPS28 (mitochondrial ribosomal protein S28)
- MRPS30 (mitochondrial ribosomal protein S30)
- MRPS31 (mitochondrial ribosomal protein S31)
- MRPS33 (mitochondrial ribosomal protein S33)
- MRPS34 (mitochondrial ribosomal protein S34)
- MRPS35 (mitochondrial ribosomal protein S35)
- MRPS5 (mitochondrial ribosomal protein S5)
- MRPS6 (mitochondrial ribosomal protein S6)
- MRPS7 (mitochondrial ribosomal protein S7)
- MRPS9 (mitochondrial ribosomal protein S9)
- MTIF2 (mitochondrial translational initiation factor 2)
- MTIF3 (mitochondrial translational initiation factor 3)
- MTRF1 (mitochondrial translation release factor 1)
- MTRF1L (mitochondrial translation release factor 1 like)
- MTRFR (mitochondrial translation release factor in rescue)
- OXA1L (OXA1L mitochondrial inner membrane insertase)
- PTCD3 (pentatricopeptide repeat domain 3)
- QRSL1 (glutaminyl-tRNA amidotransferase subunit QRSL1)
- RARS2 (arginyl-tRNA synthetase 2, mitochondrial)
- TSFM (Ts translation elongation factor, mitochondrial)
- TUFM (Tu translation elongation factor, mitochondrial)
